# Foxg1 (forkhead box G1)

Organism: Mus musculus
Source: TFLink, small-scale evidence

Targets (8):
- Dmrt3 (doublesex and mab-3 related transcription factor 3): inferred by curator [TRRUST]; PMID 29087512, 23523356
- Eya2 (EYA transcriptional coactivator and phosphatase 2): inferred by curator [TRRUST]; PMID 29087512, 23523356
- Cdkn1a (cyclin dependent kinase inhibitor 1A): inferred by curator [TRRUST]; PMID 19270157, 29087512, 18005957
- Cdkn2b (cyclin dependent kinase inhibitor 2B): inferred by curator [TRRUST]; PMID 29087512, 11387330
- Ebf2 (early B cell factor 2): inferred by curator [TRRUST]; PMID 29087512, 23523356
- Dmrta1 (doublesex and mab-3 related transcription factor like family A1): inferred by curator [TRRUST]; PMID 29087512, 23523356
- Ebf3 (early B cell factor 3): inferred by curator [TRRUST]; PMID 29087512, 23523356
- Serpine1 (serine (or cysteine) peptidase inhibitor, clade E, member 1): inferred by curator [TRRUST]; PMID 29087512, 11387330
